microRNA set: CUGAUUU
Species: Rattus norvegicus
Database: miEAA, miRBase Seed family mature

microRNAs (1):
- rno-miR-29a-5p
